Therapeutic Target Database, literature-reported target

Drugs by highest clinical status
Investigative: PMID21596927C101 (inhibitor)

Function: Specifically phosphorylates the agonist-occupied form of the beta-adrenergic and closely related receptors.
EC number: EC 2.7.11.15
Synonyms: G-protein-coupled receptor kinase 3; Beta-ARK-2; BARK2; ADRBK2
Gene: GRK3
Target: Beta-adrenergic receptor kinase 2 (ADRBK2)
